# FOXO6 (forkhead box O6)

Organism: Homo sapiens
Source: ChEA3 tissue library, liver
Content: genes co-expressed with the factor in samples of this tissue

Co-expressed genes (300):
TLE2, HR, NPY4R, AKR1B1, NPY4R2, L1CAM, LMO1, WNT6, NUP210, ALPG, RP11-350O14.18, CH507-42P11.8, AVPR2, FIBCD1, BASP1, ULK1, CDKN2A, PLCD3, LAMA5, STXBP1, NCOR2, RP11-546B8.6, C1QTNF6, MGAT5B, MYPN,
LRRC26, CBX2, PTPRU, RHOV, CLCA2, DCAF13P2, ADGRL1, PITX1, TKT, PDGFRB, ARHGAP39, UGT1A7, PAX4, AE000658.25, GRIN2D, ADCY3, RIMS4, SLC7A5, GABRQ, ANKRD13B, RABL6, KRT81, DLX3, CAD, NT5C1A,
BARHL1, SMIM45, GPR156, RP11-342M3.2, CDC25B, KRT9, NDOR1, LHX5, CDK5R2, PRPF8, RP11-31H15.2, MPP2, ATP13A1, PRSS21, ANKRD63, FNDC10, NKAIN1P1, RPL8, RP11-989E6.11, PRRC2A, HOXC5, RP11-428O23.1, PRRC2B, TMEM250, BCAR3,
HCN2, SETD1B, ALPP, PDXK, PSAP, PODXL2, CHRNA9, TCOF1, SIX2, HCFC1, LRFN4, AC024162.2, RSPH4A, NACC1, NMNAT2, ASTN1, RRP1B, RAD21, RP11-241M13.2, PLEC, A4GALT, POLD1, IGFL1P1, MRC2, CD24P2,
NONO, TP73, FBXL16, GRIN1, PFAS, RP11-66N11.6, INTS1, DPY19L2P5, GNAI2P2, RP11-736N17.11, AK4P3, FOXM1, CDH24, JPH3, ANAPC2, ZNF385A, RP1-85D24.1, GBX2, DMRTA2, FOXL2, ABC7-42404400C24.1, TLX3, RP11-434D2.9, SBF1, SHISAL1,
GALNT6, MNX1, TRABD2A, DHX30, CTD-2161E19.1, PKN3, DLX4, SETD1A, TINCR, ELF4, ATN1, QSOX2, EHMT2, RECQL4, NELFB, KIF7, CHD3, PHF19, ASPNAT, NEUROG2, BAG1, NUP188, FAM78A, DPYSL5, PLCB3,
DDX23, GCN1, ABCA2, USP5, NEURL1, FOXL2NB, NPTX1, MED12, KIAA0319, HOXC6, KSR1, GATA2, SF3A1, PRKX, ZMYND19, HOXC9, CHAF1A, RP11-666O2.4, BSNDP2, FLYWCH2, WDR4, CDKN2B, RP11-864G5.7, SNAPC4, PITPNM1,
HOXC13, POLR2A, PTPRS, YBX1, RP11-849F2.7, PIK3C2B, ABCB9, N4BP3, LLNLR-271C9.1, SLC6A7, JADE2, GDF1, GSG1L2, CTD-2571E19.3, IRAK1, SENP3, RPS23P10, VARS1, VIT, LAS1L, PWP2, RAD51L3-RFFL, RP11-12A20.4, HNRNPAB, BRPF1,
RPTOR, CBX6, TROAP, PPP1R26, SYT12, PTBP1, RP11-718M20.5, MCIDAS, AL034550.1, MAML1, ADGRB2, SH3GL2, KIAA1549, CSPG4, RP11-158L12.2, HPCAL1, NCKAP5L, MYBBP1A, DHX37, RCC2, KIF18B, ECEL1P3, RP11-565H13.3, OBSCN, PSMC3IP,
CERS1, CYCSP6, INCENP, CH507-42P11.2, TONSL, LARP1, ABL1, DDX54, KCNJ12, MYO10, WBP11, CDR2L, TRIM28, FBXO41, EHMT1, CITED1, LRFN1, IFNA12P, CA11, CCDC77, RPL23AP94, MINK1, CIZ1, FOXK1, MCCD1P2,
OR13H1, NOP2, MAPK8IP2, PPIP5K1, ADAM11, DYNC2I2, GPRIN1, TSSK5P, CHERP, MMP17, IRGC, CENPB, E2F1, CEACAMP11, CTD-2135J3.4, ATF6B, ENTR1, FOXE1, TOR4A, LONP1, LDHB, EIF4EBP1P1, DROSHA, RP11-419C19.3, ATP1A3,
PIK3R2, SNRNP200, CALHM3, COL6A4P1, RP11-46A10.6, NLGN3, HAPLN2, FAM86LP, PGAM5, MYO19, GEMIN4, AC073415.2, ZC3H7B, MSLNL, PXN, RBM15B, RP11-165D20.1, CFD, EPHA5, CTC-224D3.1, RPS12P15, SLC6A6, DNMT1, RPS2P25, GNG13
